# GOBP_REGULATION_OF_STORE_OPERATED_CALCIUM_ENTRY

Organism: Homo sapiens
Source: MSigDB 2026.2.Hs, GO biological process

regulation of store-operated calcium entry

Members (12):
SLC8B1, SARAF, TSPAN18, EFHB, HOMER2, HOMER1, HOMER3, MIR424, CD84, STIM1, CASQ1, GRAMD2A

Exact source: GO:2001256
